# Complement Component C1s Deficiency

Organism: Rattus norvegicus
Source: Rat Genome Database disease ontology annotations
Evidence codes: ISO sequence orthology

Genes annotated directly (2):
- C1s (complement C1s): ISO from CTD; ISO from OMIM; ISO from ClinVar PMID:11390518
- Kmt2d (lysine methyltransferase 2D): ISO from ClinVar PMID:25741868

Identifier: DOID:9006194
Synonyms: C1SD; C1s Deficiency; COMPLEMENT 1S DEFICIENCY
Parent terms: is a Complement Component C1r/C1s Deficiency
